Organism: Homo sapiens
Source: GenCC gene-disease validity submissions

Genes (1):
- APOLD1 (apolipoprotein L domain containing 1): limited (autosomal dominant, ClinGen) PMID:15102925 PMID:35638551

Disease: inherited blood coagulation disorder
Identifier: MONDO:0021181
